Organism: Xenopus tropicalis
Source: Gene Ontology annotations
Aspect: biological process
Evidence codes: IBA biological aspect of ancestor

Genes annotated directly (1):
- rnf207 (ring finger protein 207): involved in, IBA

GO term: regulation of heart looping
Any process that modulates the frequency, rate or extent of heart looping.
Identifier: GO:1901207
Synonyms: regulation of cardiac looping
Parent terms: is a regulation of morphogenesis of an epithelium
Regulates: regulates heart looping
